FGFR1 (fibroblast growth factor receptor 1)
Homo sapiens, KEA3, PhosphoSitePlus 2021 library

Content: substrates from PhosphoSitePlus

Substrates (8):
- ACAT1 (acetyl-CoA acetyltransferase 1)
- AMOTL2 (angiomotin like 2)
- FGFR1 (fibroblast growth factor receptor 1)
- ITGB4 (integrin subunit beta 4)
- LDHA (lactate dehydrogenase A)
- PDK1 (pyruvate dehydrogenase kinase 1)
- PDP1 (pyruvate dehydrogenase phosphatase catalytic subunit 1)
- ZMYM2 (zinc finger MYM-type containing 2)
